microRNA set: D2HGDH
Species: Homo sapiens
Database: miEAA, miRTarBase mature

microRNAs (1):
hsa-miR-34a-5p
